# acyl carrier activity

Organism: Candida albicans SC5314
Source: Gene Ontology annotations
Aspect: molecular function
Evidence codes: IBA biological aspect of ancestor

Binding an acyl group and presenting it for processing or offloading to a cognate enzyme. Covalently binds the acyl group via a phosphopantetheine prosthetic group and mediates protein-protein interactions with the enzyme conferring specificity. The acyl carrier protein (ACP) presents substrates to enzymes involved in fatty acid biosynthesis or in polyketide secondary metabolite biosynthesis.

Genes annotated directly (2):
- ACP1 (Acp1p): enables, IBA
- ACP12 (acyl carrier protein): enables, IBA

Identifier: GO:0000036
Synonyms: ACP phosphopantetheine attachment site binding involved in fatty acid biosynthetic process
Parent terms: is a ACP phosphopantetheine attachment site binding; is a phosphopantetheine-dependent carrier activity
